Organism: Homo sapiens
Source: SignatureDB (Staudt laboratory)

Genes (6):
- B4GALT1
- CCND3
- CDC37
- KCNN4
- LCK
- S100A10

Set: OCAB UP
